# PMC7729199-Table 1.XLS-up T Vs C-Unnamed 20

Organism: Homo sapiens
Source: Enrichr library Rummagene signatures
Set type: gene sets mined from supplementary tables of open-access papers
Resource: https://rummagene.com/

Labelled up (193):
ADAM15 PXN DESI1 ZNF407 LRRC37A2 EMP2 TBCA SNAP47 PEDS1 NOL4L ACOXL CRTC3 CALM1 NELL1 AP3S2 IGLL1 GALNT12 RBM5 TPP1 STK3 PRR5L KPNB1 ALK SCO1 CTXN2
SUPT4H1 DLGAP1 ASIC2 PITRM1 TSPOAP1 FOXK2 SLC24A3 NBL1 ITPKB PTPRG PSMD6 TRIM16L TMEM87A ARPIN PAG1 RPL30 TFPI OS9 TRAF3IP2 GREM2 GFOD1 NSRP1 SPON2 C4B_2 FAM107B
ELN NAPRT C2CD4D SPSB4 CLPB MYCLP1 TP73 RBM19 TRIM17 PEDS1-UBE2V1 FMNL1 SETD4 SATB2 PEX5 C4A TRIM16 CFTR CDC42 GNB5 MYCL SLC4A3 GRM5 SLC66A2 PDE6B SEL1L3
CACNB2 DBX2 DDX12P ZNF205 UBTF LRRC37A PGAP6 CALCRL PPP1R16A RNF43 PNPO DCST1 DISP2 WARS1 CSAD GDPD5 MYH7 SRGAP1 SYS1 VDR LRRC37A3 ZBTB20 PTPRK RAB8A SEMA6D
CHID1 GRB2 PARD6G MICOS10-NBL1 CUX1 TP53TG5 IGLL5 DDX11L8 PAK5 DSP AAMDC TTC7B SLC9A9 EFNA4 HCN4 CCDC57 GABPB1 PHACTR3 PI15 LASP1 NEK11 PPM1A FBLN2 CDH1 SCUBE1
KLC2 PDZD2 LRRC37B LINGO1 TP53I13 CARNMT1 CYB5D2 DDX19B MSLN ZNF689 UXS1 DDX11 SPTY2D1 HOXA3 FAM107A ATXN7L3B ANK3 SLCO5A1 DNPEP INMT CTCF C4B RBM15 PCGF3 CATSPER2
ATP1B3 HEYL NPY2R SMARCC1 HSH2D EIF4A2 VCAN LRP8 NECAP1 GRK3 RIPOR2 DBNDD2 GPT MLEC MYOM3 USP38 MICOS10 LMCD1 CKMT2 CENATAC DIP2A TEX26 FAM163A AGPS MINDY4
LTBP2 ASB6 EIF2B5 IL12B AMER3 TMEM184B SNF8 NEK8 NF1 AFAP1 CRCP MMP2 MAN1C1 STAT4 KCNMA1 ARHGEF7 GALNT2 ALKBH3

Study: PMC7729199
